Muscle cells, Lung
Homo sapiens, singleCellBase

Subtypes: Smooth muscle cells
Papers: Proliferating SPP1/MERTK-expressing macrophages in idiopathic pulmonary fibrosis | Single-cell analysis reveals fibroblast heterogeneity and myofibroblasts in systemic sclerosis-associated interstitial lung disease | scRNA-seq assessment of the Human lung, spleen, and esophagus tissue stability after cold preservation
Tissue: Lung

Markers, PMID 31221805 (1):
- DES (desmin)

Markers, PMID 31405848 (4):
- ACTA2 (actin alpha 2, smooth muscle)
- DES (desmin)
- MYH11 (myosin heavy chain 11)
- PLN (phospholamban)

Markers, PMID 31892341 (2):
- ACTA2 (actin alpha 2, smooth muscle)
- TAGLN (transgelin)
